mitral valve disease
Rattus norvegicus, Rat Genome Database disease ontology annotations

Identifier: DOID:61
Synonyms: chronic rheumatic mitral valve; disease of mitral valve; Mitral RH valve dis.; rheumatic disease of mitral valve; Rheumatic mitral insufficiency; rheumatic mitral valve changes
Parent terms: is a heart valve disease
Child terms with annotated genes: mitral valve insufficiency (27); mitral valve stenosis (5); mitral valve prolapse (37)
Evidence codes: ISO sequence orthology; ISS sequence or structural similarity

Genes annotated directly (3):
- Mthfr (methylenetetrahydrofolate reductase): susceptibility, ISO PMID:26813460
- Ift88 (intraflagellar transport 88): ISS from MouseDO
- Ace (angiotensin I converting enzyme): susceptibility, ISO PMID:14765837

Further genes annotated to more specific terms (61):
- Abca4 (ATP binding cassette subfamily A member 4)
- Agt (angiotensinogen)
- Arvcf (ARVCF, delta catenin family member)
- Cftr (CF transmembrane conductance regulator)
- Chd7 (chromodomain helicase DNA binding protein 7)
- Col2a1 (collagen type II alpha 1 chain)
- Col5a1 (collagen type V alpha 1 chain)
- Creld1 (CRELD disulfide isomerase 1)
- Dchs1 (dachsous cadherin-related 1)
- Des (desmin)
- Dnah11 (dynein, axonemal, heavy chain 11)
- Dysf (dysferlin)
- Dzip1 (DAZ interacting zinc finger protein 1)
- Ecel1 (endothelin converting enzyme-like 1)
- Ep300 (EP300 lysine acetyltransferase)
- Fbn1 (fibrillin 1)
- Fbn2 (fibrillin 2)
- Flna (filamin A)
- Hcfc1 (host cell factor C1)
- Hnf1a (HNF1 homeobox A)
- Idua (alpha-L-iduronidase)
- Il10 (interleukin 10)
- Kcne1 (potassium voltage-gated channel subfamily E regulatory subunit 1)
- Kif1a (kinesin family member 1A)
- Krt12 (keratin 12)
- Lmcd1 (LIM and cysteine-rich domains 1)
- Ltbp3 (latent transforming growth factor beta binding protein 3)
- Map3k7 (mitogen activated protein kinase kinase kinase 7)
- Mecom (MDS1 and EVI1 complex locus)
- Mecp2 (methyl CpG binding protein 2)
- Med12 (mediator complex subunit 12)
- Mks1 (MKS transition zone complex subunit 1)
- Myh7 (myosin heavy chain 7)
- Nf1 (neurofibromin 1)
- Nkx2-5 (NK2 homeobox 5)
- Nsun2 (NOP2/Sun RNA methyltransferase 2)
- Pkd1 (polycystin 1, transient receptor potential channel interacting)
- Plau (plasminogen activator, urokinase)
- Poc5 (POC5 centriolar protein)
- Prkaca (protein kinase cAMP-activated catalytic subunit alpha)
- Rab5c (RAB5C, member RAS oncogene family)
- Rbm20 (RNA binding motif protein 20)
- Rps6ka3 (ribosomal protein S6 kinase A3)
- RT1-CE13 (RT1 class I, locus CE13)
- Sall1 (spalt-like transcription factor 1)
- Sh3pxd2b (SH3 and PX domains 2B)
- Slc17a5 (solute carrier family 17 member 5)
- Slc39a13 (solute carrier family 39 member 13)
- Sos1 (SOS Ras/Rac guanine nucleotide exchange factor 1)
- Surf1 (SURF1, cytochrome c oxidase assembly factor)
- Tab2 (TGF-beta activated kinase 1/MAP3K7 binding protein 2)
- Tcf12 (transcription factor 12)
- Tgfb2 (transforming growth factor, beta 2)
- Tgfb3 (transforming growth factor, beta 3)
- Tgfbr1 (transforming growth factor, beta receptor 1)
- Tgfbr2 (transforming growth factor, beta receptor 2)
- Tnxb (tenascin XB)
- Trps1 (transcriptional repressor GATA binding 1)
- Tsc2 (TSC complex subunit 2)
- Tshr (thyroid stimulating hormone receptor)
- Ttn (titin)
